Regulator: LEF1 (lymphoid enhancer binding factor 1)
Species: Homo sapiens
Database: RegNetwork

Targets (75):
CREBBP, SNAI2, WNT1, LEF1, JUN, CDX1, MARK4, ESR1, DSG4, CEBPA, VIM, NLK, ADA, CTNNB1, SKP2, DCT, CD1D, EP300, CTLA4, SMAD3, TLE1, FOSL1, SUMO2, CCR5, CCND2,
RUVBL1, CCL7, MYCBP, RUNX2, SMAD4, NOL3, CYLD, TRB, TCF7L1, NT5E, TRA, NRCAM, CCND1, HOXC13, ALX4, CLDN2, UGT8, MYC, CTBP2, ELANE, SMAD2, PRL, TCF3, NCAM1, OCA2,
AR, CCND3, JUP, ALYREF, BIRC5, EDA, DLL1, MITF, PITX2, KPNA2, NOTCH1, SPP1, HERC2, SMAD1, PIAS4, RAG2, KPNA1, CTBP1, PPARD, UBTF, TCF4, MMP7, CSNK1E, CHGA, SOX17
